Organism: Homo sapiens
Source: Harmonizome dataset TISSUES Curated Tissue Protein Expression Evidence Scores
Set type: tissue
Association: protein-tissue associations by integrating evidence from manual literature curation
Measurement: association by literature curation

Genes (201):
TCTN2, GPR132, RIPK2, NCF1C, THBS4, DTNB, EFEMP1, DOCK11, SLC66A3, DDX49, CLCN7, S100A4, RBM4, RAD52, HDHD2, SLAMF7, LILRB5, SS18L1, CCN4, PRG4, WDR81, PRDM8, ARID4B, FNTA, PDHX,
ATP5MJ, CYBRD1, ZNF773, RBM14, SSX2B, FGGY, AMPD3, SSX2, BZW1, CST3, HOXC9, PLA2G2A, ADGRE5, PTPRC, BEST1, TIMP1, HLA-DRB4, ENTPD1, NR2C2AP, RNF166, VIT, CNBP, SSX1, PCOLCE2, ANP32A,
DCAF8, MESD, SLC15A3, ARRDC2, VTA1, TENT5A, MRPL20, SS18, AKT1S1, MMP13, CDK5RAP3, FKBP11, EIF3M, CCND3, RNF114, MALL, TIMP2, P4HB, CELF2, EED, RAB1B, FKBP7, RGS12, DIP2B, PATL1,
NACA, UNC13D, MBTD1, ALKBH1, RPS20, DMGDH, ZNF221, VOPP1, LAG3, CD28, ZNF385B, EI24, PCBP2, PRSS36, VPS37A, TAP2, MARCO, VNN2, EIF3CL, MEI1, MEDAG, ALDH2, CTSC, MLLT3, CCR3,
ICA1, USB1, MMP3, RDH11, ZNF185, ANTXR2, UBXN11, CSF2RA, HINFP, PPP1R18, GALNT5, APOBEC3G, SHC1, PUM3, HYAL2, PIK3AP1, HNRNPL, ZFYVE19, MMP1, KDELR3, BMP2K, PNOC, POLR1F, TIMD4, MTFMT,
TREM1, NBN, CHMP3, SYNE3, SMPDL3A, EFEMP2, RMC1, IFIT1, CISD2, BTN3A1, CHMP6, OLR1, PPP1R8, NCF1, NCK1, ECM1, SPECC1L, FAAP20, IDH3B, CRLF3, CTSS, SERPINA1, NSUN5P2, PEX6, ITGB2,
MCFD2, STAT5A, SCAMP5, CENPL, PLEKHA7, CRTAC1, EIF3C, PPP1CA, PPP1CB, IL6ST, NBL1, NMNAT1, BANK1, NACA3P, PANK3, TRIM62, HOMER1, CD74, FSTL1, FCGR3A, SLC12A9, SELENBP1, ZNF770, RPS6KA4, SPPL2A,
MAP7D3, SPG21, PAPLN, HTATIP2, IKZF5, CARD9, AOAH, CERT1, DPP7, TM6SF1, YIPF1, RHBDF2, FBXO44, NFYC, SLC22A20P, MMP19, KYNU, CR2, HOXC6, PKN1, ACAN, DDOST, PTGS2, CXCL16, TBC1D10A,
FCRLB

Gene set: tendon sheath
A synovial sheath covering a tendon (as in the hand or foot). (BRENDA Tissue and Enzyme Source Ontology, BTO_0000051)
